Organism: Homo sapiens
Source: DSigDB
Evidence: approved drug, PubChem bioassay activity

Targets (2):
- KEAP1 (kelch like ECH associated protein 1)
- NFE2L2 (NFE2 like bZIP transcription factor 2)

Compound: Dimethyl fumarate
